nocturnal asthma
Xenopus tropicalis, Alliance of Genome Resources disease annotations

A chronic asthma that is characterized by significant decline in pulmonary function and increase of airway inflammation at night. During sleep, recumbent posture causes a reduction in the lung volumes, respiratory muscle tone, and lung compliance. The overnight physiological abnormalities include: increased airway inflammation and decreased steroid responsiveness, increased pulmonary capillary blood volume, functional differences in blood/air volume ratios and mechanical coupling of the parenchyma to the airways.

Identifier: DOID:0080826
Parent terms: is a chronic asthma
Evidence codes: IEA electronic annotation

Associated genes (2):
- npsr1 (neuropeptide S receptor 1): implicated via orthology, IEA based on NPSR1 (Hsa)
- rora (RAR related orphan receptor A): implicated via orthology, IEA based on RORA (Hsa)
